# RUNX3 regulates p14-ARF

Organism: Homo sapiens
Source: Harmonizome dataset Reactome Pathways 2024
Set type: pathway
Association: protein-pathway associations from curated pathways
Measurement: association by literature curation

Genes (10):
- HDAC4 (histone deacetylase 4)
- KRAS (KRas proto-oncogene, GTPase)
- RUNX1 (RUNX family transcription factor 1)
- CCND1 (cyclin D1)
- TGFB1 (transforming growth factor beta 1)
- EP300 (EP300 lysine acetyltransferase)
- CBFB (core-binding factor subunit beta)
- CDKN2A (cyclin dependent kinase inhibitor 2A)
- RUNX3 (RUNX family transcription factor 3)
- BRD2 (bromodomain containing 2)

Link: https://reactome.org/PathwayBrowser/#/R-HSA-8951936
